Set: hsa-miR-3178
Species: Homo sapiens
Database: Harmonizome dataset TargetScan Predicted Conserved microRNA Targets
Link: http://www.targetscan.org/cgi-bin/targetscan/vert_70/targetscan.cgi?mirg=hsa-miR-3178
Set type: microRNA
Association: target gene-microRNA associations predicted using conserved miRNA seed sequences
Measurement: association by computational motif search

Genes (9):
POU3F1, PITX1, TRIOBP, RALGAPB, KLLN, EGR3, GRIN1, SLC12A5, TRAF3
